# transcription elongation factor complex

Organism: Aspergillus nidulans FGSC A4
Source: Gene Ontology annotations
Aspect: cellular component
Evidence codes: IBA biological aspect of ancestor

Any protein complex that interacts with RNA polymerase II to increase (positive transcription elongation factor) or reduce (negative transcription elongation factor) the rate of transcription elongation.

Genes annotated directly (2):
- ANIA_11131 (transcription elongation factor 1 family protein): part of, IBA
- spt6 (chromatin-remodeling histone chaperone SPT6): part of, IBA

Further genes annotated to more specific terms (15):
- ANIA_01369 (Paf1-complex subunit LEO1)
- ANIA_04570 (protein rtfA)
- ANIA_04981 (protein pchA)
- ANIA_05894 (CDC73 C-terminal domain-containing protein)
- ANIA_05910 (uncharacterized protein)
- ANIA_06178 (elongin A domain-containing protein)
- ANIA_06312 (CTD kinase subunit gamma)
- ANIA_08190 (protein stk47)
- ANIA_10640 (putative cyclin)
- ANIA_11128 (putative RNA polymerase II transcription elongation factor (Ctr9))
- ccr4
- pob3
- spt16 (chromatin-remodeling protein SPT16)
- spt4 (transcription elongation factor SPT4)
- spt5 (transcription elongation factor spt5)

Identifier: GO:0008023
Parent terms: is a nuclear protein-containing complex; part of nucleoplasm
Child terms with annotated genes: cyclin/CDK positive transcription elongation factor complex (4); Cdc73/Paf1 complex (6); DSIF complex (2); FACT complex (2); elongin complex (1)
